GOMF_SALT_TRANSMEMBRANE_TRANSPORTER_ACTIVITY
Homo sapiens, MSigDB 2026.2.Hs, GO molecular function

salt transmembrane transporter activity

Exact source: GO:1901702

Members (11):
SLC17A4 SLC52A1 SLC17A2 ABCG2 SLC29A3 SLC22A13 SLC17A3 SLC2A9 SLC23A1 SLC22A12 ABCC4
